BZW1 (Homo sapiens): relations recorded in MSigDB transcription factor motif sets

BZW1 has its expression controlled by LEF1; MAZ; NR1H3; PAX2; RXRB; SP1; STAT4; STAT5A.